microRNA set: regulation of T cell cytokine production
Species: Homo sapiens
Database: miEAA, miRPathDB GO Biological process mature

microRNAs (5):
- hsa-miR-146a-5p
- hsa-miR-200c-3p
- hsa-miR-223-3p
- hsa-miR-595
- hsa-miR-892b
